# keratitis

Organism: Homo sapiens
Source: Harmonizome dataset DISEASES Text-mining Gene-Disease Association Evidence Scores
Set type: disease
Association: gene-disease associations from automated text-mining of biomedical literature
Measurement: association by text-mining

Genes (364):
FGF2, ACKR1, VEGFA, DHX9, FBXO7, CD4, MMP9, GJB2, MMP2, FAM20C, TSPO, TAT, TLR2, KRT3, HBA1, TLR4, HBA2, RNGTT, ZNF692, THBS1, LYVE1, JDP2, FLT1, IL1B, IL1A,
COL18A1, IL1R1, MYD88, SERPINF1, CD79A, CXCL1, VEGFC, CCL3, KERA, CXCL2, MPO, TLR9, ICAM1, TNF, ADSL, PAX6, ROBO4, CXCL8, FN1, TLR5, SRCIN1, TAC1, CCL2, LTF, CXCL10,
GJB6, LYZ, CNOT8, EMC3, SLC7A3, PLG, SLC35D2, ADAMTS1, RNASE7, CXCR2, TIMP2, CLEC7A, ALB, MATK, TIMP1, RTN1, ESAM, MIF, C1QTNF12, DEFB103A, MMP8, ITGAM, SLC7A2, ABLIM1, TLR1,
LY96, CYP4B1, KLHL20, NGF, S100A12, DEFB103B, IL10, SBK1, FGF1, IL2, B4GALNT2, IL6, LIMD2, FMOD, LUM, SIGIRR, SCARB1, LCK, SCARB2, IL1RN, AIRE, IFNB1, CD36, CD68, CST4,
EPHB1, PEAR1, CNN2, KDR, MMP1, VAX2, LCN1, SLC5A6, UNC5B, GMPPB, FGF7, CAMP, IL4, IFNA1, UNC5D, TNFSF9, DEFB4A, SLC7A1, CMKLR1, MYO1C, GJB5, MBD4, COLEC12, CORIN, IFNA2,
ANGPT1, PTPRJ, LACRT, MED25, GLB1, HVCN1, CFP, IL17A, ELF2, PLCB2, NOD1, CCR5, CCL13, HLA-C, CASP3, VEGFB, CAT, RYBP, VAX1, TLR3, MUC5B, CX3CR1, FCHSD2, FASLG, CCL20,
S100A13, CLEC6A, SPOCK1, TOB1, IRS1, KRT4, MMP14, CXCL9, CBARP, MAP3K12, TGFB1, DCN, GYPC, VCAM1, CCL4, CCNE1, KRT15, LGALS9, EFNA2, THBS2, EFNB1, CCR2, NPS, NAT10, CST1,
SPINT2, MYO1E, CCL4L2, KLHL27, TACR1, OR3A1, CCL4L1, MMP3, CCR1, ELF5, ITGAE, SLC7A4, ABCG2, ADGRB1, DPT, DNTT, CD160, DEFB1, EGR4, PLAU, DLL4, FOXP3, CD34, UNC5A, CTSV,
OGN, HLA-B, EFNB2, ANG, PTGER3, HSD11B2, VIPR2, PRKACB, S100A8, IK, ERVW-1, MBTPS2, CSN1S1, S100A4, SOD2, HSPG2, CST6, PTAFR, CRYBA4, SEMA7A, UNC5C, BAG6, CEP104, ANXA5, C3,
SAA4, JUN, MAX, PNN, SELE, CSF2, PGLYRP1, GPR135, NOS2, EFS, UNC93B1, TGM3, VASH1, IFNL2, CCR3, JUP, PRSS21, MFF, NTN1, PPP1R13L, USH2A, GJB4, WDHD1, TREM2, IL13RA1,
TUBGCP4, ENTPD2, PIDD1, AKT1, ADAMTS9, ARG1, CXCL12, CITED2, EDA, PTK6, PTCH1, EPHB6, SRC, CCL23, PKP1, TNFSF18, TNFSF14, IL17RC, OGFR, RPL5, KRT12, PRTN3, DLX3, CHAD, PKP2,
KCNAB2, HLA-DRB1, TNC, TGFBI, PBK, CRLF1, NLRP3, SLC6A1, EXTL3, NR0B1, SAG, SMAD7, GLS2, ITGA2, MLX, SERPINH1, CMA1, ACTA1, TCF12, TGM1, MUC4, EED, MRAP, FLG, CST3,
CD8B, GFAP, USF1, NLRC4, MMUT, CFD, HSPA4, MUC1, AZGP1, CD163, ELANE, PLAT, FBLIM1, OAT, CSN3, FLNA, MPHOSPH9, PTGER4, PER2, SOCS1, PGF, TIMP3, COL4A2, CD22, FTH1,
FTL, AOC3, PER1, VGF, NT5C2, NRP2, EGFR, ADCY8, DSG3, ARF1, EPHA3, MMP7, NEO1, ALDH3A1, HRG, BCOR, HSH2D, HPSE, HSP90AB1, VSX2, EPHA1, RIPK2, FHL2, LDHA, PDGFB,
PPARG, SSTR3, EEF1A1P6, NHERF1, ATN1, EFNA1, KRT14, HMGA2, FOS, S100A9, TIMP4, FPR1, SIX3, FPR2
